Organism: Homo sapiens
Source: CellMarker 2.0
Tissue: Ovary
Condition: normal

Marker genes (1):
- LGR5 (leucine rich repeat containing G protein-coupled receptor 5): experiment (PMID 27385727)

Cell type: Ovarian somatic cell, Ovary
Cell Ontology: CL:0002371
Papers: BMP signalling in human fetal ovary somatic cells is modulated in a gene-specific fashion by GREM1 and GREM2. Molecular human reproduction 2016 (PMID 27385727)
